# Weaver syndrome

Organism: Danio rerio
Source: Alliance of Genome Resources disease annotations
Evidence codes: IEA electronic annotation

A syndrome that is characterized by prenatal and postnatal overgrowth, accelerated osseous maturation, characteristic craniofacial appearance, and developmental delay and has material basis in heterozygous mutation in the EZH2 gene on chromosome 7q36.

Associated genes (1):
- ezh2 (enhancer of zeste 2 polycomb repressive complex 2 subunit): implicated via orthology, IEA based on EZH2 (Hsa), Ezh2 (Mmu)

Identifier: DOID:14731
Synonyms: camptodactyly-overgrowth-unusual facies syndrome; EZH2-RELATED DISORDER; Weaver-like syndrome; Weaver-Smith syndrome; Weaver-Williams syndrome; WSS
Parent terms: is a congenital hypothyroidism; is a autosomal dominant disease; is a Congenital Hand Deformities; is a Multiple Abnormalities; is a Craniofacial Abnormalities
